Organism: Homo sapiens
Source: Enrichr library PanglaoDB Augmented 2021
Set type: marker genes of a cell type
Resource: https://panglaodb.se/

Genes (104):
NAT8B MOGAT3 MUC17 TMIGD1 SLC5A9 REG3A REG1B FABP2 TRIM15 SLC6A4 FRK MEP1A TMEM236 GBA3 ABCG5 SLC2A2 UGT2B11 SLC22A3 RFX6 HNF4A GSTA1 UGT2B15 SLC3A1 PLA2G12B SCGN
SCTR TRIM40 HEPACAM2 SLC40A1 LIPC PNLIPRP2 MOGAT2 ALDOB DDC OTC SLC7A9 GLOD5 ANXA13 TPH1 CYP3A5 VIL1 A1CF KCNH6 GIPC2 SULT1B1 RNF186 ZG16 F11 SLC28A2 FMO5
CTSE ISX REG1A HSD17B2 MMRN1 GUCA2A PCK1 PHGR1 ADGRG4 MYCT1 NR1H4 SLC39A5 MIA2 SLC17A4 HGD TM4SF5 TRIM10 AKAP19 ESM1 ABO GPR119 SI HNF1B IYD HNF1A
GCG UGT2A3 ADH4 SLC15A1 ADH6 SPINK1 CYP2C9 UGT1A1 CLCA1 F2RL3 PBLD SLC5A1 SLC6A19 FABP1 CLRN3 ACSM2A SLC26A3 NXPE1 GUCA2B ABCC6 FEV TPH2 APOB ACSM3 SLC18A2
CYP3A4 CDH17 TFPI ANKS4B

Gene set: Serotonergic Neurons
